Organism: Homo sapiens
Source: Harmonizome
curated annotations of genes with molecular functions

PDK1, PDK2, PDK3, PDK4 (pyruvate dehydrogenase (acetyl-transferring) kinase activity; Catalysis of the reaction: ATP + pyruvate dehydrogenase (acetyl-transferring) = ADP + pyruvate dehydrogenase (acetyl-transferring) phosphate. (Gene Ontology, GO_0004740))
CTSH (activating mhc class i receptor activity; Combining with a MHC class I protein complex to mediate signaling that activates a lymphocyte. (Gene Ontology, GO_0032397))
PRKCD, PRKCE, PRKCH (calcium-independent protein kinase c activity; Catalysis of the reaction: ATP + a protein = ADP + a phosphoprotein. This reaction requires diacylglycerol but not calcium. (Gene Ontology, GO_0004699))
SLC20A1 (high-affinity inorganic phosphate:sodium symporter activity; Catalysis of the transfer of a solute or solutes from one side of a membrane to the other according to the reaction: HPO42-(out) + Na+(out) = HPO42-(in) + Na+(in). In high-affinity transport the transporter is able to bind the solute even if it is only present at very low concentrations. (Gene Ontology, GO_0005316))
FAR1, FAR2 (fatty-acyl-coa reductase (alcohol-forming) activity; Catalysis of the reaction: a very long chain fatty acyl-CoA + NADPH + H+ = a very long chain primary alcohol + NADP+ + CoA. (Gene Ontology, GO_0080019))
MTHFD1 (methylenetetrahydrofolate dehydrogenase [nad(p)+] activity)
GJA1, GJA5 (gap junction channel activity involved in cardiac conduction electrical coupling; A wide pore channel activity that enables a direct cytoplasmic connection from one cardiomyocyte to an adjacent cardiomyocyte. The gap junction passes electrical signals between the cells contributing to cardiac conduction. (Gene Ontology, GO_0086075))
PTEN, TPTE2 (phosphatidylinositol-3,4,5-trisphosphate 3-phosphatase activity; Catalysis of the reaction: phosphatidylinositol-3,4,5-trisphosphate + H2O = phosphatidylinositol-4,5-bisphosphate + phosphate. (Gene Ontology, GO_0016314))
SLC11A1 (metal ion:proton antiporter activity; Catalysis of the transfer of a solute or solutes from one side of a membrane to the other according to the reaction: metal ion(in) + H+(out) = metal ion(out) + H+(in). (Gene Ontology, GO_0051139))
PRMT6, PRMT7, PRMT8 (protein-arginine omega-n monomethyltransferase activity; Catalysis of the addition of a methyl group to either of the unmethylated terminal nitrogen atoms (also called omega nitrogen) in peptidyl-arginine to form an omega-N-G-monomethylated arginine residue. (Gene Ontology, GO_0035241))
GFER, PCYOX1, PCYOX1L, QSOX1, QSOX2, SUOX (oxidoreductase activity, acting on a sulfur group of donors, oxygen as acceptor; Catalysis of an oxidation-reduction (redox) reaction in which a sulfur-containing group acts as a hydrogen or electron donor and reduces oxygen. (Gene Ontology, GO_0016670))
KDM7A, PHF8 (histone demethylase activity (h4-k20 specific); Catalysis of the reaction: histone H4 N6-methyl-L-lysine (position 20) + 2-oxoglutarate + O2 = histone H4 L-lysine (position 20) + succinate + formaldehyde + CO2. This reaction is the removal of a methyl group from lysine at position 20 of the histone H4 protein. (Gene Ontology, GO_0035575))
TDP1 (3'-tyrosyl-dna phosphodiesterase activity; Catalysis of the hydrolysis of 3'-phosphotyrosyl groups formed as covalent intermediates (in DNA backbone breakage) between DNA topoisomerase I and DNA. (Gene Ontology, GO_0017005))
SLC22A16, SLC22A4, SLC22A5 (amino-acid betaine transmembrane transporter activity; Catalysis of the transfer of betaine, the N-trimethyl derivative of an amino acid, from one side of the membrane to the other. (Gene Ontology, GO_0015199))
FIG4, PIKFYVE (phosphatidylinositol-3,5-bisphosphate 5-phosphatase activity; Catalysis of the reaction: phosphatidylinositol-3,5-bisphosphate + H2O = phosphatidylinositol-3-phosphate + orthophosphate. (Gene Ontology, GO_0043813))
SLC7A2 (high-affinity l-ornithine transmembrane transporter activity; Catalysis of the transfer of L-ornithine from one side of a membrane to the other. In high-affinity transport the transporter is able to bind the solute even if it is only present at very low concentrations. (Gene Ontology, GO_0097627))
TALDO1, TKT, TKTL1, TKTL2 (transferase activity, transferring aldehyde or ketonic groups; Catalysis of the transfer of an aldehyde or ketonic group from one compound (donor) to another (acceptor). (Gene Ontology, GO_0016744))
HSPB1, SFN, YWHAG (protein kinase c inhibitor activity; Stops, prevents or reduces the activity of protein kinase C, an enzyme which phosphorylates a protein. (Gene Ontology, GO_0008426))
SFXN5, SLC13A5, SLC25A1 (tricarboxylic acid transmembrane transporter activity; Catalysis of the transfer of tricarboxylic acids from one side of the membrane to the other. Tricarboxylic acid are organic acids with three COOH groups. (Gene Ontology, GO_0015142))
GMPR, GMPR2 (oxidoreductase activity, acting on nad(p)h, nitrogenous group as acceptor; Catalysis of an oxidation-reduction (redox) reaction in which NADH or NADPH acts as a hydrogen or electron donor and reduces a nitrogenous group. (Gene Ontology, GO_0016657))
DSCC1, RFC1, RFC2, RFC3, RFC4, RFC5 (protein-dna loading atpase activity; Catalysis of the reaction: ATP + H2O = ADP + phosphate, to drive the assembly of a protein or protein complex onto a DNA molecule. (Gene Ontology, GO_0033170))
LONP1 (mitochondrial heavy strand promoter sense binding; Interacting selectively and non-covalently with the sense strand of the heavy strand promoter, a promoter located on the heavy, or guanine-rich, strand of mitochondrial DNA. (Gene Ontology, GO_0070364))
SLC23A1, SLC23A2 (sodium-dependent l-ascorbate transmembrane transporter activity; Catalysis of the transfer of a solute or solutes from one side of a membrane to the other according to the reaction: L-ascorbate(out) + Na+(out) = L-ascorbate(in) + Na+(in). (Gene Ontology, GO_0070890))
ACADS (oxidoreductase activity, acting on the ch-ch group of donors, with a flavin as acceptor; Catalysis of an oxidation-reduction (redox) reaction in which a CH-CH group acts as a hydrogen or electron donor and reduces a flavin. (Gene Ontology, GO_0052890))
DHRS4 (alcohol dehydrogenase [nad(p)+] activity)
ASCC3, BLM, RECQL, RECQL4, WRN (atp-dependent 3'-5' dna helicase activity; Catalysis of the reaction: ATP + H2O = ADP + phosphate; drives the unwinding of the DNA helix in the direction 3' to 5'. (Gene Ontology, GO_0043140))
ITPK1 (inositol-1,3,4,6-tetrakisphosphate 6-phosphatase activity; Catalysis of the reaction: inositol-1,3,4,6-tetrakisphosphate + H2O = inositol-1,3,4-trisphosphate + phosphate. (Gene Ontology, GO_0052830))
ALDH18A1, PGK1, PGK2 (phosphotransferase activity, carboxyl group as acceptor; Catalysis of the transfer of a phosphorus-containing group from one compound (donor) to a carboxyl group (acceptor). (Gene Ontology, GO_0016774))
CSE1L (importin-alpha export receptor activity; Interacting selectively and non-covalently with importin-alpha to mediate its transfer through the nuclear pore to the cytoplasm. (Gene Ontology, GO_0008262))
SLC15A1, SLC15A2 (proton-dependent peptide secondary active transmembrane transporter activity; Catalysis of the transfer of a peptide from one side of a membrane to the other, up its concentration gradient. The transporter binds the solute and undergoes a series of conformational changes. Transport works equally well in either direction and is driven by proton movement. (Gene Ontology, GO_0022897))

Collection: GO Molecular Function Annotations
